Relations of Homo sapiens WDR13 in MSigDB transcription factor motif sets, through Pathway Commons

WDR13 has its expression controlled by EBF2; FOXF2; MAZ; NKX2-1; PAX4; SMAD4; SP1; SREBF1; TEAD1; YY1; ZIC1; ZIC2.